Organism: Homo sapiens
Source: Probes & Drugs

Targets (4):
- EGFR (epidermal growth factor receptor): cellular pActivity 8.04
- ERBB2 (erb-b2 receptor tyrosine kinase 2): cellular pActivity 8.04
- ERBB3 (erb-b2 receptor tyrosine kinase 3): cellular pActivity 8.04
- ERBB4 (erb-b2 receptor tyrosine kinase 4): cellular pActivity 8.04

Compound: TPKI-64
